microRNA set: CMG complex (GO:0071162)
Species: Mus musculus
Database: miEAA, GO Annotations indirect mature

microRNAs (18):
mmu-miR-101c mmu-miR-10a-5p mmu-miR-10b-5p mmu-miR-1195 mmu-miR-1199-5p mmu-miR-17-5p mmu-miR-201-5p mmu-miR-24-3p mmu-miR-290a-5p mmu-miR-292a-5p mmu-miR-298-5p mmu-miR-301b-3p mmu-miR-3089-5p mmu-miR-339-5p mmu-miR-706 mmu-miR-709 mmu-miR-804 mmu-miR-876-5p
